Escherichia phage AR1: curated Gene Ontology annotations
Source: UniProt-GOA
Evidence codes: IDA direct assay

adhesion receptor-mediated virion attachment to host cell (biological process, GO:0098671)
- 38 (Receptor-recognizing protein gp38): involved in, IDA PMID:11029414
